# autosomal recessive congenital ichthyosis 11

Organism: Homo sapiens
Source: GenCC gene-disease validity submissions

Genes (2):
- ST14 (ST14 transmembrane serine protease matriptase): strong (autosomal recessive, Genomics England PanelApp); strong (autosomal recessive, Labcorp Genetics (formerly Invitae)) PMID:18843291 PMID:25308318; supportive (autosomal recessive, Orphanet) PMID:17273967; strong (autosomal recessive, PanelApp Australia) PMID:17273967 PMID:18843291; 1 more
- KRT1 (keratin 1): limited (autosomal recessive, Ambry Genetics)

Identifier: MONDO:0011218
